Eye-corneal epithelial cell
Homo sapiens, Harmonizome dataset Tabula Sapiens Gene-Cell Associations

corneal epithelial cell from eye associated with CL_0000575 (Tabula Sapiens)

Set type: cell type
Association: gene-cell type associations by differential expression of gene across cell types
Measurement: gene expression by RNA-seq

Genes (100):
- SLC20A1 (solute carrier family 20 member 1)
- TMCC3 (transmembrane and coiled-coil domain family 3)
- BCL2L13 (BCL2 like 13)
- CLU (clusterin)
- CLCF1 (cardiotrophin like cytokine factor 1)
- TGFBI (transforming growth factor beta induced)
- LGALSL (galectin like)
- ADIRF (adipogenesis regulatory factor)
- ULBP2 (UL16 binding protein 2)
- NQO1 (NAD(P)H quinone dehydrogenase 1)
- AMPD3 (adenosine monophosphate deaminase 3)
- TRIM36 (tripartite motif containing 36)
- NR1D1 (nuclear receptor subfamily 1 group D member 1)
- FSIP1 (fibrous sheath interacting protein 1)
- ARL4D (ARF like GTPase 4D)
- STK35 (serine/threonine kinase 35)
- MGARP (mitochondria localized glutamic acid rich protein)
- PLAUR (plasminogen activator, urokinase receptor)
- TICAM1 (TIR domain containing adaptor molecule 1)
- TUFT1 (tuftelin 1)
- CTSV (cathepsin V)
- CLDN1 (claudin 1)
- HS3ST1 (heparan sulfate-glucosamine 3-sulfotransferase 1)
- B4GALT5 (beta-1,4-galactosyltransferase 5)
- CPEB2 (cytoplasmic polyadenylation element binding protein 2)
- TRPV3 (transient receptor potential cation channel subfamily V member 3)
- SLC2A1 (solute carrier family 2 member 1)
- SCIN (scinderin)
- RAP2B (RAP2B, member of RAS oncogene family)
- RSAD2 (radical S-adenosyl methionine domain containing 2)
- ULBP1 (UL16 binding protein 1)
- FRMD4B (FERM domain containing 4B)
- SUCO (SUN domain containing ossification factor)
- ZNF217 (zinc finger protein 217)
- EMP1 (epithelial membrane protein 1)
- WNT3 (Wnt family member 3)
- PAX6 (paired box 6)
- HRK (harakiri, BCL2 interacting protein)
- SDC1 (syndecan 1)
- PLAU (plasminogen activator, urokinase)
- CRTAC1 (cartilage acidic protein 1)
- CEP72 (centrosomal protein 72)
- S100A4 (S100 calcium binding protein A4)
- IL1A (interleukin 1 alpha)
- COL17A1 (collagen type XVII alpha 1 chain)
- MPZL3 (myelin protein zero like 3)
- ULBP3 (UL16 binding protein 3)
- DENND2C (DENN domain containing 2C)
- EZR (ezrin)
- HES2 (hes family bHLH transcription factor 2)
- ARL5B (ARF like GTPase 5B)
- RB1 (RB transcriptional corepressor 1)
- RGS12 (regulator of G protein signaling 12)
- ERICH5 (glutamate rich 5)
- IL18 (interleukin 18)
- IRF6 (interferon regulatory factor 6)
- DNMBP (dynamin binding protein)
- GJB4 (gap junction protein beta 4)
- KLF5 (KLF transcription factor 5)
- PMAIP1 (phorbol-12-myristate-13-acetate-induced protein 1)
- RNF39 (ring finger protein 39)
- FA2H (fatty acid 2-hydroxylase)
- CDKN2AIP (CDKN2A interacting protein)
- CAMSAP1 (calmodulin regulated spectrin associated protein 1)
- APOBEC3B (apolipoprotein B mRNA editing enzyme catalytic subunit 3B)
- TCF23 (transcription factor 23)
- DCDC1 (doublecortin domain containing 1)
- SAMD9 (sterile alpha motif domain containing 9)
- ALDH3A1 (aldehyde dehydrogenase 3 family member A1)
- CREG2 (cellular repressor of E1A stimulated genes 2)
- CDKN2B (cyclin dependent kinase inhibitor 2B)
- MYEOV (myeloma overexpressed)
- ENTPD7 (ectonucleoside triphosphate diphosphohydrolase 7)
- ENC1 (ectodermal-neural cortex 1)
- CAMK2N1 (calcium/calmodulin dependent protein kinase II inhibitor 1)
- CPAMD8 (C3 and PZP like alpha-2-macroglobulin domain containing 8)
- CIART (circadian associated repressor of transcription)
- LMO7 (LIM domain 7)
- VPS4B (vacuolar protein sorting 4 homolog B)
- ZBTB43 (zinc finger and BTB domain containing 43)
- LONRF1 (LON peptidase N-terminal domain and ring finger 1)
- F11R (F11 receptor)
- PHLDA2 (pleckstrin homology like domain family A member 2)
- RALGDS (ral guanine nucleotide dissociation stimulator)
- F2RL1 (F2R like trypsin receptor 1)
- TCERG1L (transcription elongation regulator 1 like)
- DAPL1 (death associated protein like 1)
- AREG (amphiregulin)
- MUC16 (mucin 16, cell surface associated)
- ARHGEF4 (Rho guanine nucleotide exchange factor 4)
- SLC9A8 (solute carrier family 9 member A8)
- SH3RF1 (SH3 domain containing ring finger 1)
- ETV3 (ETS variant transcription factor 3)
- SYT8 (synaptotagmin 8)
- ITPKC (inositol-trisphosphate 3-kinase C)
- WEE1 (WEE1 G2 checkpoint kinase)
- ZNF341 (zinc finger protein 341)
- FBXO27 (F-box protein 27)
- ASPH (aspartate beta-hydroxylase)
- XDH (xanthine dehydrogenase)
